# SP7 (Sp7 transcription factor)

Organism: Homo sapiens
Source: ChEA3 tissue library, urinary
Content: genes co-expressed with the factor in samples of this tissue

Co-expressed genes (300):
OPN1MW3, SALL4P2, RBM22P6, PABPC1P8, RBMXL3, TOPORSLP, OR4G3P, OR4F8P, OTOG, SAGE2P, UBTFL2, GOLGA8G, RP11-153I24.5, RP1-272E8.2, NOL8P1, RP11-313I2.7, MAGEB4, PPP1R26P2, OR5D17P, ZNF705G, FOXR2, AE000660.4, RP11-1081L13.3, RP11-310K10.1, XKR9,
TECTB, AC152010.1, CFAP54, OR4G1P, RP11-56P9.10, MYT1L, GOLGA6A, MORC4, MGAT4D, CBLL2, TMEM196, HERC2P5, CNGA2, RP3-428A13.1, HERC2P8, SPC25, PHKBP1, ANKRD66, GLUD1P9, RP5-998G20.1, VWC2, DDX53, DNAH9, SCN10A, OR8H1,
ACBD7, RP11-497J7.4, LCN8, LUZP4, MGAT4C, RP11-153M7.3, ITIH6, RP11-204E4.4, GRAMD4P3, RGS8, RP11-566K19.12, TRIM64B, RP11-75A9.1, ELL2P4, ADAM30, SPATA31B1P, PACRGL, ADAM3A, ZNF355P, FCRL4, CENPUP1, RP11-189G24.2, RPSAP59, PRAMEF30P, C4orf36,
CYSLTR1, RP11-321E2.2, HSFY1P1, PSG7, OR5D13, TBC1D8B, ARHGAP22, SPATA31D5P, TRIM51EP, ADAM24P, MED9, OR5M1, PSG11, GYG2P1, METTL15P3, GSG1, DNM1P34, ASMT, OR7E94P, LDHAL6CP, OR4A14P, OR6C71P, OR5D2P, LDHBP1, RP11-59E19.3,
ACTL11P, DPY19L2P2, RP1-232L22__A.1, PLSCR5, HCN1, USP17L6P, U82695.5, OR52S1P, USP17L14P, SPATA31D1, EYS, LL0XNC01-177E8.2, SPO11, ACTR3BP2, RP11-1325J9.1, NXF4, SPATA31F1, GLIPR1L2, TCTN1, SAGE4P, DCAF8L1, GPR26, HTN1, LRRTM4, FTO,
CNGA3, TOGARAM2, KRT8P27, REXO1L1P, CLUHP4, SLC9A3P3, AC130464.1, GABRG3, FNDC7, AP000641.1, RP11-10O17.1, MIPEPP2, PCDH11Y, RP11-107P7.6, RP11-208P4.1, GRAMD4P7, C2orf78, ZKSCAN3, FRG2B, ASB3, AC008132.13, KIF2B, SAGE3P, SLCO1A2, FAM47C,
GOLGA6L22, PCDHA4, PGM5P2, KCNU1, OR6C76, OR4C7P, OR8V1P, OR4R3P, RP11-560A7.1, TPD52L3, NLRP5, PRNT, TYR, RP1-274L7.4, TMEM212, OR4A44P, RP6-22P16.1, LL0XNC01-16G2.1, AGBL1, MTND1P31, NOS2P3, SSBP2, OR6C74, SLC6A5, OR5T2,
OR4C45, TRIM51HP, OR4C11, GAB4, TOPAZ1, PAPOLB, TRIM67, PSG6, RP5-1000K24.2, RP11-471G13.5, PIRT, PARP15, USP17L9P, RP11-744K17.8, CXorf58, GUCY2GP, RP3-358H7.1, WDR87, ABCA17P, FAM9B, WTAPP1, OR4F17, PRLHR, GRM4, CHRNB4,
AC079355.1, MAGEB18, ZNF962P, RPP40P1, MEFV, BRS3, DNAH8, AC092646.1, C4orf50, RP11-497J7.1, SPINK9, HNF4GP1, DNTTIP2, RP11-659P15.2, RP11-313I2.5, OR5M7P, ANKRD30B, CRYBB2P1, HTN3, KCNE4, SULT1B1, RBP3, GNRHR2, NLRP4, NPFFR1,
PADI6, RP11-358N4.6, COL28A1, RP11-624J6.2, TMEM182, OR8L1P, LGI1, USP17L11, IL23R, RP11-529A4.4, C8orf34, SEL1L2, LRIT2, NLRP2B, OR4A17P, MROH2B, SLC4A8, BLOC1S6, WDPCP, HORMAD2, AC105342.1, GHC-1077H7.2, FSHB, KLRD1, EIF2AP4,
OPHN1, OR5AK3P, TRIM53BP, ADCY2, RP11-432M8.5, CTC-344H19.6, MIP, ZNF665, CDC27P1, TCP11X2, GRIN2B, RP11-336F14.1, CTC-441N14.4, VN1R7P, CTD-2355J17.2, RP11-402K9.1, HSF5, IRF5P1, REDIC1, ST18, RP11-111A24.2, HNRNPA1P40, RP11-14I2.2, ABCC9, HTRA4,
ADAMTSL3, RASEF, CEACAM22P, RP11-113D6.3, ATP10B, RP11-74M13.4, OR4C2P, CTC-539A10.7, NLRP13, SLC24A4, SV2C, RP11-583F24.6, RP11-1109M24.15, OR4A40P, OR4C13, INTS6P1, RPL29P25, MMP20, CCDC73, DCDC1, PRR19, RP11-308D16.2, FGF13, RNASE10, HELB
